Organism: Homo sapiens
Source: Enrichr library UK Biobank GWAS v1
Set type: genes mapped to variants associated with a trait
Resource: https://www.ukbiobank.ac.uk/tag/gwas/

Genes (21):
- ABCB9 (ATP binding cassette subfamily B member 9)
- DNAJC22 (DnaJ heat shock protein family (Hsp40) member C22)
- PRKAR2B (protein kinase cAMP-dependent type II regulatory subunit beta)
- HLA-A (major histocompatibility complex, class I, A)
- TOP1 (DNA topoisomerase I)
- MCM6 (minichromosome maintenance complex component 6)
- SNX17 (sorting nexin 17)
- CTNND2 (catenin delta 2)
- FAM186B (family with sequence similarity 186 member B)
- CADM2 (cell adhesion molecule 2)
- SIX3 (SIX homeobox 3)
- GBE1 (1,4-alpha-glucan branching enzyme 1)
- ZRANB3 (zinc finger RANBP2-type containing 3)
- OR6B1 (olfactory receptor family 6 subfamily B member 1)
- EGR2 (early growth response 2)
- DPYD (dihydropyrimidine dehydrogenase)
- DENND1A (DENN domain containing 1A)
- BTN1A1 (butyrophilin subfamily 1 member A1)
- ZNF365 (zinc finger protein 365)
- SYT4 (synaptotagmin 4)
- TENM2 (teneurin transmembrane protein 2)

Gene set: Bread intake 1438 raw
